# regulation of hydrogen peroxide metabolic process

Organism: Sus scrofa
Source: Gene Ontology annotations
Aspect: biological process
Evidence codes: IBA biological aspect of ancestor; IEA electronic annotation

Any process that modulates the frequency, rate or extent of the chemical reactions and pathways involving hydrogen peroxide.

Genes annotated directly (2):
- NOXA1 (NADPH oxidase activator 1): involved in, IBA; IEA
- PINK1 (PTEN induced kinase 1): involved in, IEA

Further genes annotated to more specific terms (6):
- DUOXA1 (dual oxidase maturation factor 1)
- DUOXA2 (dual oxidase maturation factor 2)
- HDAC6 (histone deacetylase 6)
- MPV17L (MPV17 mitochondrial inner membrane protein like)
- PRL (prolactin)
- SNCA (synuclein alpha)

Identifier: GO:0010310
Synonyms: regulation of hydrogen peroxide metabolism
Parent terms: is a regulation of reactive oxygen species metabolic process
Regulates: regulates hydrogen peroxide metabolic process
Child terms with annotated genes: negative regulation of hydrogen peroxide metabolic process (3); regulation of hydrogen peroxide biosynthetic process (4); regulation of hydrogen peroxide catabolic process (1)
